UDP-D-xylose biosynthetic process
Danio rerio, Gene Ontology annotations

The chemical reactions and pathways resulting in the formation of UDP-D-xylose, uridinediphosphoxylose, a substance composed of xylose in glycosidic linkage with uridine diphosphate.

Identifier: GO:0033320
Synonyms: UDP-D-xylose anabolism; UDP-D-xylose biosynthesis; UDP-D-xylose formation; UDP-D-xylose synthesis
Parent terms: is a nucleotide-sugar biosynthetic process; is a UDP-D-xylose metabolic process
Aspect: biological process
Evidence codes: IEA electronic annotation

Genes annotated directly (1):
- uxs1 (UDP-glucuronate decarboxylase 1): involved in, IEA
